RONTALIZUMAB
Homo sapiens, DGIdb

Targets (13):
- IFNA4 (interferon alpha 4): inhibitor; ChEMBL
- IFNA5 (interferon alpha 5): inhibitor; ChEMBL
- IFNA7 (interferon alpha 7): inhibitor; ChEMBL
- IFNA2 (interferon alpha 2): inhibitor; ChEMBL, TTD
- IFNA10 (interferon alpha 10): inhibitor; ChEMBL
- IFNA1 (interferon alpha 1): inhibitor; ChEMBL
- IFNA14 (interferon alpha 14): inhibitor; ChEMBL
- IFNA21 (interferon alpha 21): inhibitor; ChEMBL
- IFNA8 (interferon alpha 8): inhibitor; ChEMBL
- IFNA13 (interferon alpha 13): inhibitor; ChEMBL
- IFNA6 (interferon alpha 6): inhibitor; ChEMBL
- IFNA17 (interferon alpha 17): inhibitor; ChEMBL
- IFNA16 (interferon alpha 16): inhibitor; ChEMBL
